Organism: Homo sapiens
Source: Enrichr library PFOCR Pathways 2023
Set type: genes read from a pathway figure of a published paper
Resource: https://pfocr.wikipathways.org/

Genes (13):
- DVL2 (dishevelled segment polarity protein 2)
- DAAM1 (dishevelled associated activator of morphogenesis 1)
- GSK3B (glycogen synthase kinase 3 beta)
- APC (APC regulator of Wnt signaling pathway)
- DAAM2 (dishevelled associated activator of morphogenesis 2)
- LEF1 (lymphoid enhancer binding factor 1)
- ROCK2 (Rho associated coiled-coil containing protein kinase 2)
- NIN (ninein)
- DVL1 (dishevelled segment polarity protein 1)
- NLK (nemo like kinase)
- DVL3 (dishevelled segment polarity protein 3)
- RAC1 (Rac family small GTPase 1)
- BCL9 (BCL9 transcription coactivator)

Set: PMC4790585 F1
Study: PMC4790585
